# class I DNA-(apurinic or apyrimidinic site) endonuclease activity

Organism: Mus musculus
Source: Gene Ontology annotations
Aspect: molecular function
Evidence codes: EXP inferred from experiment; IEA electronic annotation; ISO sequence orthology; ISS sequence or structural similarity

Catalysis of the cleavage of an AP site 3' of the baseless site by a beta-lyase mechanism, leaving an unsaturated aldehyde, termed a 3'-(4-hydroxy-5-phospho-2-pentenal) residue, and a 5'-phosphate.

Genes annotated directly (6):
- Neil1 (nei endonuclease VIII-like 1 (E. coli)): enables, IEA
- Neil2 (nei like 2 (E. coli)): enables, IEA
- Rps3 (ribosomal protein S3): enables, EXP PMID:7775413; IEA; ISO
- Ogg1 (8-oxoguanine DNA-glycosylase 1): enables, IEA
- Nthl1 (nth (endonuclease III)-like 1 (E.coli)): enables, IEA; ISO
- Neil3 (nei like 3 (E. coli)): enables, EXP PMID:20185759; EXP PMID:22065741; EXP PMID:22569481; EXP PMID:23305905; 3 more

Genes annotated directly: enables, IEA; ISS; ISO (4):
- Alkbh1 (alkB homolog 1, histone H2A dioxygenase)
- Polb (polymerase (DNA directed), beta)
- Xrcc5 (X-ray repair complementing 5)
- Xrcc6 (X-ray repair cross complementing 6)

Identifier: GO:0140078
Synonyms: AP site-DNA 5'-phosphomonoester-lyase activity; class I DNA-(apurinic or apyrimidinic site) lyase activity; DNA-(apurinic or apyrimidinic site) 5'-phosphomonoester-lyase activity; DNA-(apurinic or apyrimidinic site) lyase activity
Parent terms: is a DNA-(apurinic or apyrimidinic site) endonuclease activity; is a carbon-oxygen lyase activity
